# TG(20:0/20:4(5Z,8Z,11Z,14Z)/20:5(5Z,8Z,11Z,14Z,17Z))

Organism: Homo sapiens
Source: Harmonizome dataset HMDB Metabolites of Enzymes
Set type: metabolite
Association: protein-metabolite associations by manual literature curation
Measurement: association by literature curation

Genes (34):
APOA1 APOA4 APOA5 APOB APOC3 APOE CD36 CEL CES1 CETP CPT1A CPT1B CPT2 DGAT1 DGAT2 LIPA LIPC LIPE LIPF LIPG LPL MGLL MOGAT1 MOGAT2 MOGAT3
MTTP P4HB PLB1 PNLIP PNLIPRP1 PNLIPRP2 PNPLA3 PNPLA4 SLC27A1

Link: http://www.hmdb.ca/metabolites/HMDB45993
